Set: Juvenile Huntington Disease
Species: Homo sapiens
Database: Harmonizome dataset DisGeNET Gene-Disease Associations
Link: https://www.disgenet.org/browser/0/1/0/C0751208
Set type: disease
Association: gene-disease associations curated from genetic association studies
Measurement: genetic association by data aggregation from genome-wide association and other genetic association studies

Genes (12):
- AIFM1 (apoptosis inducing factor mitochondria associated 1)
- CNR1 (cannabinoid receptor 1)
- DIABLO (diablo IAP-binding mitochondrial protein)
- FAAH (fatty acid amide hydrolase)
- GDNF (glial cell derived neurotrophic factor)
- HTT (huntingtin)
- IP6K2 (inositol hexakisphosphate kinase 2)
- MAOA (monoamine oxidase A)
- MAOB (monoamine oxidase B)
- OGG1 (8-oxoguanine DNA glycosylase)
- RCAN1 (regulator of calcineurin 1)
- SLC29A1 (solute carrier family 29 member 1 (Augustine blood group))
